Organism: Xenopus laevis
Source: Alliance of Genome Resources disease annotations
Evidence codes: IEA electronic annotation

Associated genes (2):
- fzd4.L (frizzled class receptor 4 L homeolog): implicated via orthology, IEA based on FZD4 (Hsa)
- fzd4.S (frizzled class receptor 4 S homeolog): implicated via orthology, IEA based on FZD4 (Hsa)

Disease: exudative vitreoretinopathy 1
An exudative vitreoretinopathy that has material basis in heterozygous mutation in the FZD4 gene on chromosome 11q14.2.
Identifier: DOID:0111412
Synonyms: Criswick-Schepens syndrome; EVR1; familial exudative vitreoretinopathy, autosomal dominant; FEVR, autosomal dominant; FZD4-RELATED DISORDERS
Parent terms: is a exudative vitreoretinopathy; is a autosomal dominant disease
